Organism: Bos taurus
Source: Gene Ontology annotations
Aspect: molecular function
Evidence codes: IBA biological aspect of ancestor; IEA electronic annotation

Genes annotated directly (1):
- IL27 (interleukin 27): enables, IEA; IBA

GO term: interleukin-27 receptor binding
Binding to an interleukin-27 receptor.
Identifier: GO:0045523
Parent terms: is a cytokine receptor binding
